LRRC38 IDG ionchannel ARCHS4 coexpression
Homo sapiens, Enrichr library ARCHS4 IDG Coexp

Set type: genes whose expression correlates most with the named gene across public RNA-seq samples
Resource: http://amp.pharm.mssm.edu/archs4

Genes (299):
IPO13, CACNG6, CLCN1, DES, ANKRD23, DHRS7C, PROB1, FNDC5, KLHL38, MYH2, SCN1B, DUSP26, GYS1, SGCA, TNNI1, GPD1L, PLN, ZBTB47, FHOD1, SLC25A4, PHKA1, KBTBD12, SYNM, ZSWIM2, MYADML2,
PADI2, SMTNL2, MYO18A, UNC45B, NRAP, YIPF7, MYORG, STYXL2, IP6K3, KCNJ11, HHATL, ANKRD2, CKMT2, PHKG1, MYH7, JPH1, SRL, LBX1, AC013461.1, RBM24, ACO2, RORC, ST3GAL3, TMEM233, SLC36A2,
RP11-766F14.2, PRKAG3, TMEM38A, CA3, PPP1R3B, SRPK3, KLHL41, COX7A1, MYH7B, MFN2, RASA4B, PGPEP1L, TBX15, FEM1A, SIX1, ACHE, DUSP29, SMPX, DCAF6, UMODL1, MYOZ3, MAPK12, LMCD1, HOXC10, SAMD4A,
GAMT, NOS1, IDI2, KBTBD13, TRIM7, LDHD, CORO6, KLHL31, MYOZ2, PLPP7, ADPRHL1, TPM2, TNNT3, SLN, RASA4, ANKRD39, MYOD1, MB, DYRK1B, CAPN3, SGCD, YBX3, SMCO1, ABRA, RYR1,
HSPB8, PERM1, COQ10A, VGLL2, HSPB6, KCNA7, SPTB, ART1, TXLNB, OPTN, CHRNA10, ATP1A2, LRRC2, TCEA3, ASB5, FLNC, FHL1, CALML6, MYO18B, MACROD1, NNT, CAND2, RTN2, CACNG1, LRRC20,
NAA11, DDIT4L, GYG1, ALPK3, FYCO1, FBXO32, MYOM3, KCNJ12, PFKM, NEB, UCP3, ASB2, HSPB2, AC007325.4, CFL2, AGL, ATP2A2, TNNC2, DNASE1L1, LRRC30, ASB15, NEXN, LRRC14B, SMTNL1, POPDC3,
RPL3L, LDB3, CAV3, ATP1B4, KLHL34, MYF6, KCNS3, TCAP, PYGM, SYPL2, ASB4, PPDPFL, HSPB3, PPP3CB, RPL7P3, PFKFB1, MYOM1, ACTN3, FBP2, TMOD4, MAMSTR, RAPSN, ASB16, COX6A2, ACTA1,
TRIM63, AMPD1, COQ8A, SHISA4, PPP1R3C, EGFLAM, PDK2, TACC2, HSPB7, TTN, CH17-472G23.4, S100A1, OGDH, TNNT1, SYNPO2L, HJV, STBD1, MYL1, SCN4A, DUSP13B, MYL3, HSPB2-C11orf52, ATP2A1, RHOBTB1, SYNPO,
EEF1A2, MYPN, STAC3, PPP1R27, KIF1C, RAD23A, TUBA8, MUSTN1, SPEG, FBXO40, FABP3, TRIP10, SMYD1, SVIL, XIRP1, RP11-451G4.2, XIRP2, LMOD2, FITM1, CMYA5, OBSCN, SH3BGR, NEURL1, RRAD, MYL11,
TRIM54, CACNB1, ASB12, MYBPC2, MYL2, MYOM2, ADSS1, NMRK2, FXYD1, ABLIM2, JPH2, CIMIP2B, ZYG11B, BTBD1, APOBEC2, CACNA1S, PKIA, SLC25A12, CKM, ASB11, PLCD4, USP13, ACTN2, PDLIM3, MYLK2,
SYNPO2, PGM1, PEBP4, MLIP, PPP1R1A, TNNI2, KLHL40, CYB5R1, PTP4A3, PGAM2, AK1, LSMEM1, WI2-1896O14.1, CLIC5, FSD2, BIN1, NIPSNAP2, KLHL30, NT5C1A, CSRP3, TRDN, HRC, ART3, MYOZ1, TATDN2P1,
MYH1, FHL3, C10orf71, EPM2A, CASQ1, IL17D, TMEM52, PACSIN3, ENO3, SGCG, MYLK4, MYBPC1, ZNF106, PHYH, SNTA1, MYOT, CAP2, SEMA6C, RP11-64B16.2, TNNC1, LRRC39, PPP1R3A, MSS51, PDE4DIP
